# deoxyadenosine catabolic process

Organism: Sus scrofa
Source: Gene Ontology annotations
Aspect: biological process
Evidence codes: IEA electronic annotation

The chemical reactions and pathways resulting in the breakdown of deoxyadenosine, 2-deoxyribosyladenine, one of the four major nucleosides of DNA.

Genes annotated directly (2):
- XDH (xanthine dehydrogenase): involved in, IEA
- URAD (ureidoimidazoline (2-oxo-4-hydroxy-4-carboxy-5-) decarboxylase): involved in, IEA

Identifier: GO:0006157
Synonyms: deoxyadenosine breakdown; deoxyadenosine catabolism; deoxyadenosine degradation
Parent terms: is a deoxyadenosine metabolic process; is a 2'-deoxyribonucleoside catabolic process; is a purine deoxyribonucleoside catabolic process
